# endoplasmic reticulum stress-induced pre-emptive quality control

Organism: Sus scrofa
Source: Gene Ontology annotations
Aspect: biological process
Evidence codes: IEA electronic annotation; ISS sequence or structural similarity

The response to endoplasimic reticulum stress in which nascent proteins are degraded by attenuation of their translocation into the ER followed by rerouting to the cytosol without cleavage of the signal peptide, and subsequent degradation by the proteasome.

Genes annotated directly (2):
- BAG6 (BAG cochaperone 6): involved in, IEA; ISS
- VCP (valosin containing protein): involved in, IEA; ISS

Identifier: GO:0061857
Synonyms: ER pQC; ER stress-indiced pre-emptive quality control
Parent terms: is a response to endoplasmic reticulum stress
